Organism: Danio rerio
Source: Alliance of Genome Resources curated wild-type expression
Aspect: zebrafish anatomy

Genes expressed here (12):
- bloc1s1 (biogenesis of lysosomal organelles complex 1 subunit 1): (Larval:Day 4, RNA in situ) PMID:29339408
- aqp1a.1 (aquaporin 1 (Colton blood group) a, tandem duplicate 1): (Larval:Protruding-mouth, RNA in situ) PMID:20739606
- ly97.1: (Hatching:Long-pec, RNA in situ) PMID:27071517; (Larval:Protruding-mouth, RNA in situ) PMID:27071517; 2 more
- ihha (Indian hedgehog signaling molecule a): (Hatching:Long-pec, RNA in situ) PMID:21925490; (Larval:Protruding-mouth, RNA in situ) PMID:19422819; 1 more
- fgfr2 (fibroblast growth factor receptor 2): (Larval:Protruding-mouth, RNA in situ) PMID:21925490
- anxa5a (annexin A5a): (Larval:Protruding-mouth, RNA in situ) PMID:21925490
- wif1 (wnt inhibitory factor 1): (Larval:Protruding-mouth, RNA in situ) PMID:22008465
- shha (sonic hedgehog signaling molecule a): (Larval:Protruding-mouth, RNA in situ) PMID:19422819; (Hatching:Long-pec, RNA in situ) PMID:19422819
- agr2 (anterior gradient 2): (Larval:Day 4, RNA in situ) PMID:17175205; (Adult, RT-PCR) PMID:17175205; 1 more
- ptch1 (patched 1): (Hatching:Pec-fin, RNA in situ) PMID:21925490; (Larval:Protruding-mouth, RNA in situ) PMID:21925490
- foxa2 (forkhead box A2): (Hatching:Pec-fin, RNA in situ) PMID:21925490; (Hatching:Pec-fin, RNA in situ) PMID:19422819
- foxa1 (forkhead box A1): (Hatching:Long-pec, RNA in situ) PMID:21925490

Structure: pneumatic duct
A duct connecting the esophagus to the posterior chamber of the swim bladder.
Identifier: ZFA:0001430
Parent terms: is a duct
